marrow
Homo sapiens, Harmonizome dataset TISSUES Text-mining Tissue Protein Expression Evidence Scores

1: A soft highly vascular modified connective tissue that occupies the cavities and cancellous part of most bones. 2: The substance of the spinal cord. (BRENDA Tissue and Enzyme Source Ontology, BTO_0000829)

Set type: tissue
Association: protein-tissue associations from automated text-mining of biomedical literature
Measurement: association by text-mining

Genes (449):
CD34, IL3, CSF2, THPO, HLA-A, ALPG, ALPL, ALPP, KITLG, CSF3, BGLAP, HLA-C, FLT3, PIGA, CD33, EPO, BMP2, ACP3, THY1, CD38, MPL, PTH, CD19, CXCL12, CD4,
SPTA1, CR1, IL2, TFRC, IL6, RUNX2, CD5, FTL, FTH1, TF, IL1A, TNFRSF11B, CD7, TNF, ITGA4, TGFB1, CSF1, FN1, RARS1, SPP1, ABL1, CD6, NCAM1, PTPRC, CD44,
HLA-DPB1, BCR, JAK2, CCL3, ASRGL1, ITGA5, PSMA7, IL11, IFNA1, CXCR4, CD22, ALB, HLA-DRB4, NPM1, RGMA, FUT4, SLC17A5, IL1B, CD52, FXYD5, FGF2, SBDS, CD79A, IL7, SP7,
IGF1, ITGB3, MPO, B2M, CHL1, TNFSF11, DHFR, PPARG, SMUG1, DNTT, B3GAT1, ITGAM, ITGA2B, IBSP, ADA, EVPL, SPARC, CD9, HBA1, BMP3, HBA2, HLA-DRB1, ABO, PTHLH, CTPS1,
HLA-DQB3, HBG2, MIXL1, GBA1, VCAM1, HOXD9, RUNX1, FUT1, VEGFA, BMP7, MGAT4C, CTSK, CALCA, GPI, HOXA9, CD40LG, CD59, FER, COL1A1, ICAM1, TET2, ITGAL, TP53, FASLG, PROM1,
FLT1, SEBOX, F8, SAA1, SOX9, H2BC10, H2BC6, G6PD, ANXA2R, H2BC8, IL2RA, EPOR, HBB, LEP, CALCR, LTF, NUMBL, CSF1R, SEC23B, CD164, NOP10, ACAN, SOST, NOTCH1, CTSC,
MCAM, BMP4, ARHGAP45, NAAA, TGFB3, HLA-B, LYZ, MYH11, NES, SELL, IDUA, JPH4, SIGLEC10, FANCC, PBX1, DKC1, THBS2, CHD9, TSPO, PREB, PPBP, VWF, SYS1, MMP9, NGFR,
KY, HLA-E, MATK, SRC, LCK, HLA-DRB5, CD24, HLA-DQA1, SDC1, ENO2, CSF3R, CD68, ADIG, IFNA2, CCND1, FABP4, ITGA2, GATA2, TERT, CD40, IL4, CD86, HAMP, HLA-DPA1, TCF3,
WT1, MYO1G, PF4, GYPA, TNFSF10, TRMT61A, GLB1, KMT2A, KLRA1P, GJA1, CDA, ANXA5, POLR3G, BMP6, DKK1, MEIS1, TM9SF4, HRAS, TNFRSF1B, BGN, ACHE, CRP, FOXP3, TPMT, LPL,
CEACAM8, PGM1, NELL1, APOE, ZNF28, MRC1, PCNA, PRODH, BMP5, CCL2, CD58, CD55, INS, NRAS, NUDCD1, MTX3, CDAN1, PAX5, ICAM4, RUNX1T1, CASP3, COL1A2, FGFR1, KRAS, PRF1,
WNT10B, SH2D1A, ARHGEF16, MMP13, IL7R, TINF2, ITGA6, TGFB2, AKT1, CDC42EP1, MCOLN1, DLL1, ANXA2, JAG1, RARA, IL5, NHP2, PDGFB, FANCD2, DLX5, CA2, IL6R, VAPA, UROS, RPL13A,
RAG2, MMP2, RAG1, BLOC1S1, CLEC18C, TIA1, FRYL, PDXK, TCN1, OGN, CHIT1, MYB, ABCB7, GMPS, FGF1, PRTN3, TMEM47, PTH1R, ELANE, FIP1L1, PGK1, CLLU1, PDGFRB, F3, USP42,
RBFOX3, RAI14, IGLV2-8, FOS, IL10, MEPE, PNP, SLC7A11, KRT39, CD37, GYPE, FECH, GAS7, IL1RN, PDGFRA, MARCHF2, CD79B, RDH11, H1-5, MNX1, VPREB3, CDKN2A, H2BC7, H2BC4, AR,
FCMR, CD48, WNT5A, CDH11, SLC20A2, AGO2, CD96, HLA-DQB1, GALK2, FOXG1, USB1, ZNF71, ESR1, CD80, SAMD11, SCARB1, POFUT1, IL3RA, TNFRSF1A, PTGS2, ANGPT1, CREG1, NTRK3, KRT83, DLEU1,
CYGB, TCF15, TAS2R30, H2AC20, HLA-DRB3, SOD2, H2AC18, H2AC19, MRPL58, SFTPC, FKBP4, LIN37, XIAP, KDR, LDLR, EBF1, PHC2, ZNF467, CR2, GTPBP6, CEBPZ, DHDH, HSF2, CLEC18A, ZNF461,
POU2F3, NFATC1, CTLA4, SELP, HBE1, FGF7, F2R, FCGR3A, ABCB1, PARP4, RGN, BCL11A, NGF, IGHV5-51, DLK1, GOT2, CCDC88C, CYCS, NUP98, VDR, CBLIF, ST20, BMP1, CEBPE, SLC6A15,
NTF3, GP1BA, STAT3, POLL, PLAGL2, GDF15, PKIG, CCL13, MME, MEF2C, LONP1, CCR1, CREB5, SCARB2, FGFR2, USHBP1, CCR4, DNAJC14, POLQ, KLK3, DYNLT1, CXCL13, LRP8, SFRP1, ALK,
BCL2L1, TRAC, HDAC9, RHCE, PLAT, IGLL5, F2, FANCL, BDNF, IGFBP2, F5, CHIC2, FANCA, EXOSC5, PAX2, LTA, DNMT3B, PTGER4, SELE, ABCB6, CD36, COL16A1, TNNT2, GSTA1
